GO0016461 unconventional myosin complex
Homo sapiens, miEAA, miRWalk GO mature

microRNAs (22):
hsa-let-7a-5p, hsa-let-7b-5p, hsa-let-7c-5p, hsa-miR-101-3p, hsa-miR-106b-5p, hsa-miR-128-3p, hsa-miR-143-3p, hsa-miR-145-5p, hsa-miR-155-5p, hsa-miR-181b-5p, hsa-miR-18a-3p, hsa-miR-1910-5p, hsa-miR-21-5p, hsa-miR-22-3p, hsa-miR-27a-3p, hsa-miR-320a-3p, hsa-miR-324-3p, hsa-miR-324-5p, hsa-miR-335-5p, hsa-miR-34a-5p, hsa-miR-615-3p, hsa-miR-92a-3p
